Set: PMC7694477 F1
Species: Homo sapiens
Database: Enrichr library PFOCR Pathways 2023
Study: PMC7694477
Set type: genes read from a pathway figure of a published paper
Resource: https://pfocr.wikipathways.org/

Genes (9):
BMP10, ACVRL1, ENG, BMPR2, ID1, SMAD5, SMAD1, GDF2, SMAD4
